Gene set: positive regulation of cellular protein metabolic process (GO:0032270)
Species: Danio rerio
Database: FishEnrichr library GO Biological Process 2018
Set type: genes annotated to a Gene Ontology biological process

Genes (9):
cirbpa, cirbpb, fmr1, fxr1, fxr2, pym1, upf3a, upf3b, uqcc2
